Organism: Homo sapiens
Source: Harmonizome
Chemical ligand-receptor interactions curated by experts

## 5-Cl-5-deoxy-(±)-ENBA
Genes: ADORA1

## agatoxin 489
Genes: TRPV1

## UCCF-853
Genes: CFTR

## ABT-229
Genes: MLNR

## 2-arachidonyl glyceryl ether
Genes: GPR55

## S6716
Genes: UTS2R

## nisoldipine
Genes: CACNA1C, CACNA1D

## KB-141
Genes: THRA, THRB

## dapagliflozin
Genes: SLC5A1, SLC5A2

## NVP-AAM077
Genes: GRIN2A, GRIN2B

## motilin-(1-19) (human)
Genes: MLNR

## agomelatine
Genes: HTR2A, HTR2B, HTR2C, MTNR1A, MTNR1B

## beclometasone dipropionate
Genes: ADGRG3

## celecoxib
Genes: CA12, PTGS2

## E55888
Genes: HTR7

## YM 218
Genes: AVPR1A, AVPR1B, AVPR2

## bromo-deaza-SAH
Genes: DOT1L

## Met-Lys-bradykinin
Genes: BDKRB1, BDKRB2

## taurocholic acid
A bile acid taurine conjugate of cholic acid that usually occurs as the sodium salt of bile in mammals. (Chemical Entities of Biological Interest Ontology, CHEBI_28865)
Genes: SLCO1C1

## Abbott 14c
Genes: GHSR

## CAY 10471
Genes: PTGDR2

## SDZ-216525
Genes: HTR1A

## sivelestat
Genes: ELANE

## xylometazoline
Genes: ADRA1D

## tazarotene
Genes: RARA, RARB, RARG

## [3H]PD128907
Genes: DRD3

## [Ile5]PTHrP-(1-34) (human)
Genes: PTH1R

## [125I]HEAT
Genes: ADRA1A, ADRA1B, ADRA1D

## [125I]epibatidine
Genes: CHRNA2, CHRNA3, CHRNA4

## [3H]histamine
Genes: HRH3, HRH4


Collection: Guide to Pharmacology Chemical Ligands of Receptors
